Organism: Homo sapiens
Source: DSigDB
Evidence: ChEMBL activity

Targets (1):
- TSHR (thyroid stimulating hormone receptor): Potency 25118.9 nM

Compound: dieldrin
